Organism: Danio rerio
Source: Gene Ontology annotations
Aspect: biological process
Evidence codes: IGI genetic interaction; IMP mutant phenotype; TAS traceable author statement

Genes annotated directly (48):
- tbxta (T-box transcription factor Ta): acts upstream of or within, IMP PMID:8681803
- vgll4b (vestigial-like family member 4b): acts upstream of or within, IMP PMID:31513014
- carmil3 (capping protein regulator and myosin 1 linker 3): acts upstream of or within, IMP PMID:34599906
- nphp4 (nephronophthisis 4): acts upstream of or within, IMP PMID:21596840
- cep131 (centrosomal protein 131): involved in, IMP PMID:24550735
- inpp5b (inositol polyphosphate-5-phosphatase B): acts upstream of or within, IMP PMID:23805271
- akap12b (A-kinase anchoring protein 12b): acts upstream of or within, IMP PMID:31383248
- cnpy1 (canopy FGF signaling regulator 1): acts upstream of or within, IMP PMID:21628557
- mkks (MKKS centrosomal shuttling protein): acts upstream of or within, IMP PMID:16399798; IGI with ZFIN:ZDB-MRPHLNO-060209-3, ZFIN:ZDB-MRPHLNO-060209-5 PMID:18381349; IGI with ZFIN:ZDB-MRPHLNO-060209-5, ZFIN:ZDB-MRPHLNO-081027-1 PMID:18381349
- nphp3 (nephronophthisis 3): acts upstream of or within, IMP PMID:22085962
- nkd3 (NKD inhibitor of WNT signaling pathway 3): acts upstream of or within, IMP PMID:20858476
- odad3 (outer dynein arm docking complex subunit 3): acts upstream of or within, IMP PMID:24067530
- tead1a (TEA domain family member 1a): acts upstream of or within, IMP PMID:31513014
- bbip1 (BBSome interacting protein 1): acts upstream of or within, IGI with ZFIN:ZDB-MRPHLNO-081027-1, ZFIN:ZDB-MRPHLNO-081223-2 PMID:19081074; IMP PMID:19081074
- chrd (chordin): acts upstream of or within, IMP PMID:20925124
- dnmt1 (DNA methyltransferase 1): acts upstream of or within, IMP PMID:28882847
- unc119b (unc-119 lipid binding chaperone B): acts upstream of or within, IMP PMID:22085962
- bbs5 (Bardet-Biedl syndrome 5): acts upstream of or within, IMP PMID:16399798
- gpr22a (G protein-coupled receptor 22a): acts upstream of or within, IMP PMID:25335082
- foxj1a (forkhead box J1a): acts upstream of or within positive effect, TAS PMID:31223282
- cftr (CF transmembrane conductance regulator): acts upstream of or within, IMP PMID:23487313; IGI with ZFIN:ZDB-MRPHLNO-060630-4, ZFIN:ZDB-MRPHLNO-070620-5, ZFIN:ZDB-MRPHLNO-160201-1 PMID:26432887; IMP PMID:26432887 | involved in, IMP PMID:29376824
- rab11a (RAB11a, member RAS oncogene family): acts upstream of or within, IMP PMID:21273506; IGI with ZFIN:ZDB-MRPHLNO-050817-1, ZFIN:ZDB-MRPHLNO-090617-5 PMID:23482490
- atp6ap1b (ATPase H+ transporting accessory protein 1b): acts upstream of or within, IMP PMID:26254189
- prickle2b (prickle homolog 2b): acts upstream of or within, IMP PMID:24938409
- bbs2 (Bardet-Biedl syndrome 2): acts upstream of or within, IMP PMID:16399798; IGI with ZFIN:ZDB-MRPHLNO-060209-3, ZFIN:ZDB-MRPHLNO-060209-5 PMID:18381349; IGI with ZFIN:ZDB-MRPHLNO-060209-3, ZFIN:ZDB-MRPHLNO-060519-1 PMID:18381349; IGI with ZFIN:ZDB-MRPHLNO-060209-3, ZFIN:ZDB-MRPHLNO-081027-1 PMID:18381349; 1 more
- yap1 (Yes1 associated transcriptional regulator): acts upstream of or within, IGI with ZFIN:ZDB-MRPHLNO-090609-10, ZFIN:ZDB-MRPHLNO-200323-5 PMID:31513014
- tead3a (TEA domain family member 3 a): acts upstream of or within, IMP PMID:31513014
- fgf8a (fibroblast growth factor 8a): acts upstream of or within, IMP PMID:19164561
- wnt11f2 (wnt 11, family member 2): acts upstream of or within, IGI with ZFIN:ZDB-GENO-070316-4, ZFIN:ZDB-MRPHLNO-060209-7 PMID:20843857
- wdr18 (WD repeat domain 18): acts upstream of or within, IMP PMID:21876750 | involved in, IMP PMID:21876750
- snx10a (sorting nexin 10a): involved in, IMP PMID:21844891
- jupa (junction plakoglobin a): involved in, IMP PMID:29376824
- fibpb (FGF1 intracellular binding protein b): acts upstream of or within, IGI with ZFIN:ZDB-MRPHLNO-091020-10, ZFIN:ZDB-MRPHLNO-091020-11 PMID:19164561; IMP PMID:19164561
- ier2a (immediate early response 2a): acts upstream of or within, IGI with ZFIN:ZDB-MRPHLNO-091020-10, ZFIN:ZDB-MRPHLNO-091020-11 PMID:19164561; IMP PMID:19164561
- mbd3b (methyl-CpG binding domain protein 3b): acts upstream of or within, IMP PMID:31513014
- nkd1 (NKD inhibitor of WNT signaling pathway 1): acts upstream of or within, IMP PMID:20858476
- pkd2 (polycystic kidney disease 2): acts upstream of or within, IGI with ZFIN:ZDB-MRPHLNO-060630-4, ZFIN:ZDB-MRPHLNO-070620-5, ZFIN:ZDB-MRPHLNO-160201-1 PMID:26432887; IMP PMID:26432887; IMP PMID:34445719
- cfap418 (cilia and flagella associated protein 418): acts upstream of or within, IMP PMID:27008867
- ephb4b (eph receptor B4b): acts upstream of or within, IMP PMID:27287807
- gja1b (gap junction protein alpha 1b): acts upstream of or within, IMP PMID:19799895
- myo1d (myosin 1D): acts upstream of or within, IMP PMID:30139971
- llgl2 (LLGL scribble cell polarity complex component 2): acts upstream of or within, IGI with ZFIN:ZDB-MRPHLNO-050817-1, ZFIN:ZDB-MRPHLNO-090617-5 PMID:23482490; IMP PMID:23482490
- rab3ip (RAB3A interacting protein (rabin3)): acts upstream of or within, IMP PMID:21273506
- bbs4 (Bardet-Biedl syndrome 4): acts upstream of or within, IMP PMID:16399798; IGI with ZFIN:ZDB-MRPHLNO-060209-3, ZFIN:ZDB-MRPHLNO-060519-1 PMID:18381349; IGI with ZFIN:ZDB-MRPHLNO-060519-1, ZFIN:ZDB-MRPHLNO-081027-1 PMID:18381349
- rfx2 (regulatory factor X, 2 (influences HLA class II expression)): acts upstream of or within, IMP PMID:22233545
- nkd2a (NKD inhibitor of WNT signaling pathway 2a): acts upstream of or within, IMP PMID:20858476
- arl6 (ARF like GTPase 6): acts upstream of or within, IGI with ZFIN:ZDB-MRPHLNO-060209-3, ZFIN:ZDB-MRPHLNO-081027-3 PMID:18381349; IGI with ZFIN:ZDB-MRPHLNO-081027-1, ZFIN:ZDB-MRPHLNO-081027-3 PMID:18381349; IMP PMID:18381349; IMP PMID:20333246
- ttc8 (tetratricopeptide repeat domain 8): acts upstream of or within, IMP PMID:16399798

GO term: Kupffer's vesicle development
The progression of the Kupffer's vesicle over time from its initial formation until its mature state. The Kupffer's vesicle is a small but distinctive epithelial sac containing fluid, located midventrally posterior to the yolk cell or its extension, and transiently present during most of the segmentation period.
Identifier: GO:0070121
Synonyms: KV development
Parent terms: is a animal gross anatomical part developmental process
